Organism: Rattus norvegicus
Source: miEAA, miRWalk Pathways mature

microRNAs (5):
rno-miR-499-5p rno-miR-132-3p rno-miR-328a-3p rno-miR-1-3p rno-miR-494-3p

microRNA set: rno04020 Calcium signaling pathway
